Organism: Danio rerio
Source: FishEnrichr library GO Molecular Function 2018
Set type: genes annotated to a Gene Ontology molecular function

Genes (32):
si:ch73-151m17, chrnb5b, si:ch73-380n15, chrnb1l, chrm1a, chrna2a, chrnb4, chrm5b, chrm2b, chrnb3a, chrnd, chrna3, LOC101882451, chrm2a, si:ch211-39a7, chrm3b, chrna6, chrnb5a, chrna1, chrne, chrng, chrm3a, chrnb3b, chrm1b, chrna7a,
chrna4b, chrnb2, chrm5a, ric3b, chrm4a, chrna5, chrnb1

Gene list: acetylcholine receptor activity (GO:0015464)
